NFXL1 (nuclear transcription factor, X-box binding like 1)
Homo sapiens, ChEA3 tissue library, other lower GI

Content: genes co-expressed with the factor in samples of this tissue

Co-expressed genes (300):
BCAP29, EBAG9, SPEF2, EXOC1, RP11-255H23.2, SLFN13, OTUD6B, METAP1, CCDC39, ANKRA2, AP1S3, DGKE, SUDS3, TXK, SREK1, SLX4IP, DENND2C, IFT81, PRKAA2, ZNF626, RCN2, SPRY3, CFAP44, CCNE2, FRRS1,
ZNF486, UBE2D2, IFT74, MPHOSPH10, UTP15, SPATA17, ESCO1, CHORDC1, UBE2N, ERI2, TRNT1, THUMPD1, TMEM67, RGS22, PREPL, FGL1, UFL1, SRP72, ZNF470, LIMS1, ZNF253, NAA15, RNF180, ZNF100, CRYZL1,
MIOS, NME5, DMRTA1, NEMF, GRHL1, SRSF11, CEP290, STXBP6, THOC1, DBT, CEP135, MDH1B, ZNF680, FSBP, XG, CEP70, STX18, ADAT2, SIAH3, BAG5, CLHC1, CEP83, MSX2, U2SURP, DDIAS,
SUV39H2, RMI1, ARID4B, DCLRE1C, L3MBTL4, PIGA, PDZD8, SMC5, GTPBP10, RP11-313J2.1, FGF9, PHF6, NUP62CL, KRR1, ZNF737, TXNDC16, SOX17, DNAAF11, FSD1L, ARGLU1, ZNF799, RP11-632K20.7, DHX36, DYNC2LI1, SMC2,
RUFY2, LCA5L, KLHL14, EIF4E, ZMAT1, IFT56, GCFC2, THOC2, PLCB1, ZFYVE16, RAD54B, NDUFAF6, EFHC2, HIBCH, AC026348.1, EPPIN, GOLGA6L9, BET1, MFAP3L, DPY19L2, FRA10AC1, BRIX1, SERAC1, HOOK1, DNM1L,
ZNF136, LMAN1, LCA5, RP3-382I10.7, SENP7, NAA16, BARD1, NPHP3, MOGAT1, HSPH1, FAM120C, FAM111B, SMAD9, ZNF611, NOL8, MPPED2, ICA1L, FAM151B, ST3GAL6, SCAF11, RPGR, ZNF93, GPALPP1, DNAH7, KIF3A,
HNRNPDL, SNRNP48, GSTCD, METTL14, CENPL, HOOK3, NPHP1, BMPR1B, CCDC66, SLTM, TADA2A, MPHOSPH9, TRA2B, ATAD5, CEP128, ST8SIA5, GLMN, MTA3, TAF1D, DCDC2, NEK1, WDR5B, ALG11, CD24, IL20RA,
MRE11, KPNA3, AASDH, REST, ERICH3, RP11-369K16.1, CCP110, ARFIP1, CNOT11, ZNF443, POC1B, AKAP19, IFT80, GORAB, DCAF17, PURA, TIGD4, PRIMPOL, PRKX, ATPSCKMT, PIBF1, RP11-213G2.3, CEP57L1, RBM25, ZNF440,
TMEM167B, TSGA10, HMGB1, PNN, CENPQ, SORBS2, FAM169A, PNISR, VNN3P, TRMT9B, WDSUB1, IL5RA, IFT25, TCERG1, RP11-64D22.1, RLIG1, MAP3K19, MTBP, AACSP1, PTER, MED21, EHF, ARMC2, ZNF439, ZNF572,
ENKUR, SLC25A30, SANBR, AC007000.10, TMEM260, MIS18BP1, MYCBP, GTF2H2, FRMD4B, ZKSCAN1, PARPBP, SLC22A16, TUBGCP5, ALG6, CENPK, TAF13, CLXN, HEY2, ERMARD, LONRF3, BLZF1, SMC6, SLC26A4, RP11-366M4.11, CARF,
GTF2H2C_2, MAP9, ZNF37BP, TRDMT1, RAB33B, PRPF40A, ZNF595, ZWILCH, MZT1, DUS4L, ODF2L, EFHC1, PSIP1, CCDC30, BNIP3P17, ERMN, COPS2, CCDC160, CNOT7, PPIL3, RBBP4, HAT1, CLCC1, CFAP418, DHX40,
ADGRG2, NKTR, EMC2, LRRC34, STK33, ANP32E, ICE2, ACSM3, KBTBD6, DNAH6, KLF8, OMG, PPFIBP1, CCNT1, CNTN3, TTC32, DNAH11, GLB1L3, RFX3, CCDC146, PIGN, ZFP30, GPM6B, SFPQ, ZNF107
